DICER1 (Homo sapiens): relations recorded in MSigDB transcription factor motif sets

DICER1 has its expression controlled by FOXO4; HOXA4; HOXA9; IRF7; MEIS1; PAX4; POU1F1; PTF1A; ZEB1.